CEP85L
Homo sapiens, miEAA, NPInter mature

microRNAs (10):
hsa-miR-124-3p, hsa-miR-133a-3p, hsa-miR-133b, hsa-miR-135a-5p, hsa-miR-135b-3p, hsa-miR-199a-3p, hsa-miR-199b-3p, hsa-miR-27a-3p, hsa-miR-27b-3p, hsa-miR-3129-5p
